Set: Adenosine
Organism: Homo sapiens
Source: Harmonizome dataset CTD Gene-Chemical Interactions
Set type: chemical
Association: gene-chemical associations by manual literature curation
Measurement: association by literature curation
A ribonucleoside composed of a molecule of adenine attached to a ribofuranose moiety via a beta-N(9)-glycosidic bond. (Chemical Entities of Biological Interest Ontology, CHEBI_16335)
Link: http://ctdbase.org/detail.go?type=chem&acc=D000241

Genes (39):
- ADA (adenosine deaminase)
- ADORA1 (adenosine A1 receptor)
- ADORA2A (adenosine A2a receptor)
- ADORA2B (adenosine A2b receptor)
- ADORA3 (adenosine A3 receptor)
- ALPI (alkaline phosphatase, intestinal)
- BAX (BCL2 associated X, apoptosis regulator)
- BCL2L1 (BCL2 like 1)
- BIRC2 (baculoviral IAP repeat containing 2)
- CASP3 (caspase 3)
- CASP8 (caspase 8)
- CASP9 (caspase 9)
- CFLAR (CASP8 and FADD like apoptosis regulator)
- CFTR (CF transmembrane conductance regulator)
- DIABLO (diablo IAP-binding mitochondrial protein)
- DPP4 (dipeptidyl peptidase 4)
- FASLG (Fas ligand)
- IFNG (interferon gamma)
- IL10 (interleukin 10)
- IL12B (interleukin 12B)
- IL1B (interleukin 1 beta)
- IL2 (interleukin 2)
- MAPK1 (mitogen-activated protein kinase 1)
- MAPK3 (mitogen-activated protein kinase 3)
- MYC (MYC proto-oncogene, bHLH transcription factor)
- NOS2 (nitric oxide synthase 2)
- NT5E (5'-nucleotidase ecto)
- PTGDR (prostaglandin D2 receptor)
- REN (renin)
- SLC28A1 (solute carrier family 28 member 1)
- SLC28A2 (solute carrier family 28 member 2)
- SLC29A1 (solute carrier family 29 member 1 (Augustine blood group))
- SLC29A2 (solute carrier family 29 member 2)
- SLC29A3 (solute carrier family 29 member 3)
- SLC5A5 (solute carrier family 5 member 5)
- TLR4 (toll like receptor 4)
- TNF (tumor necrosis factor)
- UPP1 (uridine phosphorylase 1)
- VEGFA (vascular endothelial growth factor A)
